microRNA set: DNASE2B
Species: Homo sapiens
Database: miEAA, miRTarBase mature

microRNAs (1):
hsa-miR-335-5p
